CACNA1F (Homo sapiens): relations recorded in curated interaction databases

CACNA1F interacts with CABP4 (IntAct/BioGRID/HPRD) [PMID 15452577, 27226626]; FYN (IntAct) [PMID 17474147]; RNF123 (BioGRID) [PMID 29676528].